GOBP_NEGATIVE_REGULATION_OF_DENDRITE_DEVELOPMENT
Homo sapiens, MSigDB 2026.2.Hs, GO biological process

negative regulation of dendrite development

Exact source: GO:2000171

Members (7):
- ARF6 (ARF GTPase 6)
- BCL11A (BCL11 transcription factor A)
- CARM1 (coactivator associated arginine methyltransferase 1)
- DCC (DCC netrin 1 receptor)
- KIAA0319 (KIAA0319)
- MGARP (mitochondria localized glutamic acid rich protein)
- ZNF296 (zinc finger protein 296)
